Organism: Homo sapiens
Source: Harmonizome dataset GeneSigDB Published Gene Signatures
Set type: PubMedID
Association: gene-PubMedID associations by PubMedID of publication reporting gene signature
Measurement: association by data aggregation

Genes (47):
MAP3K10, ARF1, TBCE, CCNH, ARF5, CLDN1, BST2, ITGA6, KRT19, CCNA2, TNFSF10, ZFP37, BCL3, CCNC, ANXA8, CAPZA1, CTSD, LTBP2, POU5F1, GADD45B, IL1RN, SIX6, LRRC2, SERPINE1, HDAC2,
MAPK8IP3, IGFBP3, PDGFA, PRIM1, NXPH1, ITGB5, PCDHB5, THAP12, CDH1, TEK, PBX2, VBP1, SKI, EIPR1, XBP1, MATR3, PCDHA12, EMP1, LYPLA1, TOP2A, TOP1, PCDHA10

Gene list: 15475436-Table5
Study: PMID:15475436
Link: http://genesigdb.org/genesigdb/signaturedetail.jsp?signatureId=15475436-Table5
